# Immunoglobulin lambda (IGL)

Organism: Homo sapiens
Source: HGNC gene groups

Immunoglobulin lambda locus at 22q11.2 (IGL) (89):
IGL, IGLC1, IGLC2, IGLC3, IGLC4, IGLC5, IGLC6, IGLC7, IGLJ1, IGLJ2, IGLJ3, IGLJ4, IGLJ5, IGLJ6, IGLJ7, IGLV1-36, IGLV1-40, IGLV1-41, IGLV1-44, IGLV1-47, IGLV1-50, IGLV1-51, IGLV1-62, IGLV10-54, IGLV10-67,
IGLV11-55, IGLV2-11, IGLV2-14, IGLV2-18, IGLV2-23, IGLV2-28, IGLV2-33, IGLV2-34, IGLV2-5, IGLV2-8, IGLV3-1, IGLV3-10, IGLV3-12, IGLV3-13, IGLV3-15, IGLV3-16, IGLV3-17, IGLV3-19, IGLV3-2, IGLV3-21, IGLV3-22, IGLV3-24, IGLV3-25, IGLV3-26, IGLV3-27,
IGLV3-29, IGLV3-30, IGLV3-31, IGLV3-32, IGLV3-4, IGLV3-6, IGLV3-7, IGLV3-9, IGLV4-3, IGLV4-60, IGLV4-69, IGLV5-37, IGLV5-39, IGLV5-45, IGLV5-48, IGLV5-52, IGLV6-57, IGLV7-35, IGLV7-43, IGLV7-46, IGLV8-61, IGLV9-49, IGLVI-20, IGLVI-38, IGLVI-42,
IGLVI-56, IGLVI-63, IGLVI-68, IGLVI-70, IGLVIV-53, IGLVIV-59, IGLVIV-64, IGLVIV-65, IGLVIV-66-1, IGLVV-58, IGLVV-66, IGLVVI-22-1, IGLVVI-25-1, IGLVVII-41-1

Immunoglobulin lambda (IGL) orphons (6):
IGLJCOR18, IGLCOR22-1, IGLCOR22-2, IGLV8OR8-1, IGLVIVOR22-1, IGLVIVOR22-2

Identifier: HGNC group 888
Parent terms: subgroup of Immunoglobulins (IG)
Child terms with annotated genes: Immunoglobulin lambda locus at 22q11.2 (IGL) (89); Immunoglobulin lambda (IGL) orphons (6)
